HP_RENAL_INTERSTITIAL_FIBROSIS
Homo sapiens, MSigDB 2026.2.Hs, Human Phenotype Ontology

Renal interstitial fibrosis. The accumulation of collagen and related extracellular matrix (ECM) molecules in the interstitium of the kidney. The interstitium is expanded by the presence of collagen that stain blue on trichrome. Tubules are not back to back, but rather separated by fibrosis and can be atrophic. [PMID:22449945]

Exact source: HP:0032948

Members (10):
ALG5, APOA4, DCDC2, FAN1, OAS2, PSKH1, RPGRIP1L, TULP3, UMOD, WDR19
